GO term: positive regulation of pheromone response MAPK cascade
Species: Schizosaccharomyces pombe
Database: Gene Ontology annotations
Description: Any process that activates or increases the frequency, rate or extent of a pheromone response MAPK cascade.
Identifier: GO:0062038
Parent terms: is a positive regulation of MAPK cascade; is a regulation of pheromone response MAPK cascade
Regulates: positively regulates pheromone response MAPK cascade
Aspect: biological process
Evidence codes: EXP inferred from experiment; IDA direct assay; IMP mutant phenotype

Genes annotated directly (12):
- gpa1 (G-protein alpha subunit): involved in, IMP PMID:1905818
- mam2 (pheromone p-factor receptor Mam2): involved in, IMP PMID:15659165; IMP PMID:1657593; IMP PMID:22500108; IMP PMID:25157670
- map2 (P-factor pheromone Map2): involved in, IDA PMID:12501333; IMP PMID:22500108
- map3 (pheromone M-factor receptor Map3): involved in, IMP (occurs in H plus) PMID:8380233
- mfm1 (M-factor precursor Mfm1): involved in, IDA PMID:12501333; IMP PMID:8196631; IMP PMID:8380233
- mfm2 (M-factor precursor Mfm2): involved in, IDA PMID:12501333; IMP PMID:8196631; IMP PMID:8380233
- mfm3 (M-factor precursor Mfm3): involved in, IDA PMID:12501333; IMP PMID:8196631; IMP PMID:8380233
- ras1 (GTPase Ras1): involved in, IMP PMID:12052869; IMP PMID:1563351; IMP PMID:23447405; IMP PMID:8196631; 3 more
- shk1 (PAK-like kinase Shk1): involved in, IMP PMID:9315645
- ste4 (MAPK cascade adaptor protein Ste4): involved in, IMP PMID:41844616
- ste6 (RasGEF Ste6): involved in, IMP PMID:12052869
- ste7 (meiosis specific arrestin family membrane adaptor Ste7): involved in, EXP PMID:41844616
